cel-miR-789-1-5p
Caenorhabditis elegans, TargetScan Worm 6.2

Method: predicted from conserved seed matches in 3' UTRs; 8mer sites are usually the strongest, then 7mer-m8 and 7mer-A1

Predicted targets with a conserved site (94):
- abts-1 (Anion exchange protein)
- abu-8 (Activated in Blocked Unfolded protein response)
- aco-1 (Cytoplasmic aconitate hydratase)
- alpha-mannosidase
- appg-2 (Activated in Blocked Unfolded protein response)
- atg-18 (Autophagy-related protein 18)
- atrn-1 (CUB domain-containing protein)
- bag-1 (BAG family molecular chaperone regulator 1)
- best-5 (Bestrophin homolog 5)
- C03A3.2 (Transmembrane protein 104 homolog)
- C06C3.10 (uncharacterized protein)
- C11E4.6 (ANK_REP_REGION domain-containing protein)
- C34B4.3 (G_PROTEIN_RECEP_F1_2 domain-containing protein)
- cca-1 (Voltage-dependent T-type calcium channel subunit alpha)
- cgh-1 (ATP-dependent RNA helicase cgh-1)
- chc-1 (putative clathrin heavy chain 1)
- cht-1 (putative endochitinase)
- clik-2 (Calponin-like protein clik-2)
- col-161 (Nematode cuticle collagen N-terminal domain-containing protein)
- cyn-7 (Peptidyl-prolyl cis-trans isomerase 7)
- dgk-5 (Diacylglycerol kinase;Putative diacylglycerol kinase K06A1.6)
- dsh-2 (DiSHevelled related)
- F28C6.10 (uncharacterized protein)
- F31E3.2 (Putative serine/threonine-protein kinase F31E3.2)
- F32A11.1 (Mitochondrial import inner membrane translocase subunit Tim21)
- F45E12.6 (Neuropeptide-Like Protein)
- F54E4.3 (DUF19 domain-containing protein)
- F54F12.2 (DUF1980 domain-containing protein;PGG domain-containing protein)
- F56D5.9 (BRCT domain-containing protein)
- fbxo-11.2 (UBR-type domain-containing protein)
- gex-5 (RING-type domain-containing protein)
- glam-3 (GLia Associated Membrane protein)
- hlh-30 (Helix-loop-helix protein 30)
- hpo-29 (N-alpha-acetyltransferase 16, NatA auxiliary subunit)
- ins-3 (putative insulin-like peptide beta-type 3)
- K07A9.4
- kdp-1 (KASH (Klarsicht/ANC-1/Syne Homology) Domain Protein)
- kin-19 (Casein kinase I isoform alpha)
- lam-2 (Laminin-like protein lam-2)
- lat-1 (Latrophilin-like protein 1)
- let-70 (Ubiquitin-conjugating enzyme E2 2)
- let-765 (Protein strawberry notch homolog)
- let-92 (Serine/threonine-protein phosphatase 2A catalytic subunit)
- lim-9 (LIM domain protein;LIM zinc-binding domain-containing protein;Protein espinas)
- M03F8.6 (Neur_chan_LBD domain-containing protein)
- mbl-1 (Muscleblind-like protein)
- mcm-3 (DNA replication licensing factor MCM3)
- metl-1 (tRNA (guanine-N(7)-)-methyltransferase)
- mgl-1 (G-protein coupled receptors family 3 profile domain-containing protein;putative metabotropic glutamate receptor mgl-1)
- myo-2 (Myosin-2)
- nac-1 (Sodium-dependent low-affinity dicarboxylate transporter 1)
- ncs-6 (EF-hand domain-containing protein)
- nhx-4 (Sodium/hydrogen exchanger)
- nipi-3 (Protein nipi-3)
- nrsn-1 (uncharacterized protein)
- oma-2 (CCCH-type zinc finger protein oma-2)
- ooc-3 (Chloride channel CLIC-like protein 1)
- pho-10 (Putative acid phosphatase 10)
- pmpl-1 (UPF0057 membrane protein F47B7.1)
- pyc-1 (Pyruvate carboxylase 1;Pyruvate carboxylase subunit B)
- R02E12.5 (Zgc:)
- R05H10.3 (Dot/Icm T4SS effector;Non-specific serine/threonine protein kinase)
- R10D12.1 (Major facilitator superfamily (MFS) profile domain-containing protein)
- rae-1 (mRNA export factor rae-1)
- rfgp-2 (ARF GTPase activating Protein)
- rmd-1 (Regulator of microtubule dynamics protein 1)
- rotr-1 (Nbl1_Borealin_N domain-containing protein)
- rpl-6 (Large ribosomal subunit protein eL6)
- rpn-8 (26S proteasome non-ATPase regulatory subunit 7)
- rps-29 (Small ribosomal subunit protein uS14)
- rpt-5 (26S protease regulatory subunit 6A)
- rsbp-1 (Abi_C domain-containing protein)
- rskn-1 (Putative ribosomal protein S6 kinase alpha-1;Ribosomal protein S6 kinase)
- saps-1 (Serine/threonine-protein phosphatase 6 regulatory subunit)
- sto-5 (Band 7 domain-containing protein)
- sup-26 (RRM domain-containing protein)
- sup-37 (C2H2-type domain-containing protein)
- T23B3.2 (Plasma membrane proteolipid 3)
- tag-314 (RING-type domain-containing protein)
- tiar-1 (Cytotoxic granule-associated RNA binding protein tiar-1;RRM domain-containing protein)
- ttr-53 (Transthyretin-like family protein)
- txt-4 (Fungal lipase-type domain-containing protein)
- tyra-3 (G-protein coupled receptors family 1 profile domain-containing protein)
- unc-52 (Basement membrane proteoglycan;Basement membrane-specific heparan sulfate proteoglycan core protein;Ig-like domain-containing protein)
- unc-96 (CRE-UNC-96 protein)
- vha-2 (V-type proton ATPase 16 kDa proteolipid subunit c 3)
- Y48G8AR.2 (FYVE-type domain-containing protein)
- Y51H4A.25 (EGF-like domain-containing protein)
- Y54E2A.6
- Y54F10AM.6 (uncharacterized protein)
- Y57G11C.8 (Cyclin N-terminal domain-containing protein)
- ZC455.1 (DH domain-containing protein;LIM domain protein;RING-type domain-containing protein;UDENN domain-containing protein)
- ztf-11 (Zinc finger protein ztf-11)
- zyg-8 (Serine/threonine-protein kinase zyg-8)
